Set: positive regulation of membrane invagination
Species: Homo sapiens
Database: Harmonizome dataset GO Biological Process Annotations 2023
Link: http://amigo.geneontology.org/amigo/term/GO_1905155
Set type: biological process
Association: gene-biological process associations from curated gene annotations
Measurement: association by literature curation

Genes (9):
- ANO6 (anoctamin 6)
- APLP2 (amyloid beta precursor like protein 2)
- C3 (complement C3)
- F2RL1 (F2R like trypsin receptor 1)
- NCKAP1L (NCK associated protein 1 like)
- PLCG2 (phospholipase C gamma 2)
- RAB31 (RAB31, member RAS oncogene family)
- TREM2 (triggering receptor expressed on myeloid cells 2)
- UXT (ubiquitously expressed prefoldin like chaperone)
